Gene list: Formation of axial mesoderm
Species: Homo sapiens
Database: Harmonizome dataset Reactome Pathways 2024
Link: https://reactome.org/PathwayBrowser/#/R-HSA-9796292
Set type: pathway
Association: protein-pathway associations from curated pathways
Measurement: association by literature curation

Genes (14):
- CTNNB1 (catenin beta 1)
- FOXA1 (forkhead box A1)
- FOXA2 (forkhead box A2)
- FOXH1 (forkhead box H1)
- LEF1 (lymphoid enhancer binding factor 1)
- NOTO (notochord homeobox)
- SHH (sonic hedgehog signaling molecule)
- SMAD2 (SMAD family member 2)
- SMAD3 (SMAD family member 3)
- TBXT (T-box transcription factor T)
- TCF7 (transcription factor 7)
- TEAD2 (TEA domain transcription factor 2)
- TEAD4 (TEA domain transcription factor 4)
- YAP1 (Yes1 associated transcriptional regulator)
